Cell type: Immune cells, Embryos
Species: Mus musculus
Database: singleCellBase
Papers: Adult bone marrow progenitors become decidual cells and contribute to embryo implantation and pregnancy
Tissue: Embryos

Markers, PMID 31513564 (9):
Arhgdib, Ccl4, Ccl9, Cd14, Cd68, Coro1a, Fcgr1, Fcgr3, Ly86
